Protein methyltransferases (P-METH)
Drosophila melanogaster, FlyBase gene groups

Identifier: FBgg0000277
Parent terms: subgroup of Methyltransferases (METH)
Child terms with annotated genes: Protein-glutamine n-methyltransferases (GN-METH) (4); Unclassified protein methyltransferases (PMETH-U) (5); Protein carboxyl o-methyltransferases (CO-METH) (3); Protein-lysine n-methyltransferases (KMT) (41); Protein arginine n-methyltransferases (PRMT) (12)

Protein-glutamine n-methyltransferases (GN-METH) (4):
CG10909 Fib HemK1 HemK2

Unclassified protein methyltransferases (PMETH-U) (5):
- CG5339 (uncharacterized protein)
- CG17219 (uncharacterized protein)
- agt (O-6-alkylguanine-DNA alkyltransferase)
- Dph5 (Diphthamide methyltransferase)
- Ntmt (N-terminal methyltransferase)

Protein carboxyl o-methyltransferases (CO-METH) (3):
CG3793, Icmt, Pcmt

Protein-lysine n-methyltransferases (KMT) (41):
- ash1 (absent, small, or homeotic discs 1)
- CG10584 (uncharacterized protein)
- CG10947 (uncharacterized protein)
- CG2614 (uncharacterized protein)
- CG33230 (uncharacterized protein)
- CG3337 (uncharacterized protein)
- CG4565 (uncharacterized protein)
- CG7889 (uncharacterized protein)
- CG9154 (uncharacterized protein)
- CG9643 (uncharacterized protein)
- E(z) (Enhancer of zeste)
- egg (eggless)
- G9a (G9a)
- gpp (grappa)
- ham (hamlet)
- HemK2 (HemK methyltransferase 2)
- Hmt4-20 (Histone methyltransferase 4-20)
- Lpt (Lost PHDs of trr)
- NSD (Nuclear receptor binding SET domain protein)
- Set1 (SET domain containing 1)
- Set2 (SET domain containing 2)
- Set8 (SET domain containing 8)
- Setd3 (SET domain containing 3)
- Smyd3 (SET and MYND domain containing, class 3)
- Smyd4-1 (SET and MYND domain containing, class 4, member 1)
- Smyd4-2 (SET and MYND domain containing, class 4, member 2)
- Smyd4-3 (SET and MYND domain containing, class 4, member 3)
- Smyd4-4 (SET and MYND domain containing, class 4, member 4)
- Smyd5 (SET and MYND domain containing, class 5)
- SmydA-1 (SET and MYND domain containing, arthropod-specific, member 1)
- SmydA-2 (SET and MYND domain containing, arthropod-specific, member 2)
- SmydA-3 (SET and MYND domain containing, arthropod-specific, member 3)
- SmydA-4 (SET and MYND domain containing, arthropod-specific, member 4)
- SmydA-5 (SET and MYND domain containing, arthropod-specific, member 5)
- SmydA-6 (SET and MYND domain containing, arthropod-specific, member 6)
- SmydA-7 (SET and MYND domain containing, arthropod-specific, member 7)
- SmydA-8 (SET and MYND domain containing, arthropod-specific, member 8)
- SmydA-9 (SET and MYND domain containing, arthropod-specific, member 9)
- Su(var)3-9 (Suppressor of variegation 3-9)
- trr (trithorax-related)
- trx (trithorax)

Protein arginine n-methyltransferases (PRMT) (12):
- Art7 (Arginine methyltransferase 7)
- Art1 (Arginine methyltransferase 1)
- Art4 (Arginine methyltransferase 4)
- Art3 (Arginine methyltransferase 3)
- Art8 (Arginine methyltransferase 8)
- CG32152 (uncharacterized protein)
- Art9 (Arginine methyltransferase 9)
- csul (capsuleen)
- CG5013 (uncharacterized protein)
- Art2 (Arginine methyltransferase 2)
- Art6 (Arginine methyltransferase 6)
- CG17726 (uncharacterized protein)
